microRNA set: peroxisome proliferator activated receptor signaling pathway (GO:0035357)
Species: Rattus norvegicus
Database: miEAA, GO Annotations indirect mature

microRNAs (4):
- rno-miR-27b-3p
- rno-miR-27a-5p
- rno-miR-378a-3p
- rno-miR-27a-3p
